Organism: Mus musculus
Source: Mouse Genome Informatics, Mammalian Phenotype annotations of single-gene genotypes

Genes whose perturbation gives this phenotype (3):
- Bmal1 (basic helix-loop-helix ARNT like 1): Bmal1<tm1Bra>/Bmal1<tm1Bra> PMID:15739187
- Enpp1 (ectonucleotide pyrophosphatase/phosphodiesterase 1): Enpp1<ttw>/Enpp1<ttw> PMID:7344126; Enpp1<tm1Gdg>/Enpp1<tm1Gdg> PMID:12817751; Enpp1<m1Amgn>/Enpp1<m1Amgn> PMID:19419305
- Ids (iduronate 2-sulfatase): Ids<tm1Muen>/Y PMID:17876721

Phenotype: calcified calcaneal tendon
pathologic deposition of calcium salts in the large, strong tendon that serves to attach the plantaris, gastrocnemius (calf) and soleus muscles to the calcaneus (heel) bone
Identifier: MP:0030776
Synonyms: Achilles tendon calcification; calcaneal tendon calcification; calcified Achilles tendon
Parent terms: is a calcified tendon; is a abnormal calcaneal tendon morphology
